# ketolysis

Organism: Mus musculus
Source: MouseCyc, ConsensusPathDB

Genes (7):
- Acat1 (acetyl-Coenzyme A acetyltransferase 1)
- Acat2 (acetyl-Coenzyme A acetyltransferase 2)
- Bdh1 (3-hydroxybutyrate dehydrogenase, type 1)
- Bdh2 (3-hydroxybutyrate dehydrogenase, type 2)
- Oxct1 (3-oxoacid CoA transferase 1)
- Oxct2a (3-oxoacid CoA transferase 2A)
- Oxct2b (3-oxoacid CoA transferase 2B)
